# toxin biosynthetic process

Organism: Macaca mulatta
Source: Gene Ontology annotations
Aspect: biological process
Evidence codes: IEA electronic annotation

The chemical reactions and pathways resulting in the formation of toxin, a poisonous compound (typically a protein) that is produced by cells or organisms and that can cause disease when introduced into the body or tissues of an organism.

Genes annotated directly (1):
- CYP1A2 (cytochrome P450 family 1 subfamily A member 2): involved in, IEA

Identifier: GO:0009403
Synonyms: toxin anabolism; toxin biosynthesis; toxin formation; toxin synthesis
Parent terms: is a toxin metabolic process; is a secondary metabolite biosynthetic process
